autosomal recessive cerebellar ataxia
Homo sapiens, Rat Genome Database disease ontology annotations

A cerebellar ataxia that has material basis in autosomal recessive inheritance.

Identifier: DOID:0050950
Parent terms: is a autosomal recessive disease; is a cerebellar ataxia
Child terms with annotated genes: early-onset ataxia with oculomotor apraxia and hypoalbuminemia (3); Charlevoix-Saguenay spastic ataxia (3); cerebellar ataxia, impaired intellectual development, and dysequilibrium syndrome (4); autosomal recessive spinocerebellar ataxia 10 (1); ataxia-oculomotor apraxia 3 (1); Cayman type cerebellar ataxia (1); primary coenzyme Q10 deficiency 4 (1); autosomal recessive spinocerebellar ataxia 28 (1); autosomal recessive spinocerebellar ataxia 29 (1); autosomal recessive spinocerebellar ataxia 30 (1); autosomal recessive spinocerebellar ataxia 31 (1); autosomal recessive spinocerebellar ataxia 32 (1); autosomal recessive spinocerebellar ataxia 33 (1); autosomal recessive spinocerebellar ataxia 34 (1); Valence-Farazi cerebellar ataxia syndrome (1); autosomal recessive spinocerebellar ataxia 16 (1); autosomal recessive spinocerebellar ataxia 18 (1); autosomal recessive spinocerebellar ataxia 15 (1); autosomal recessive spinocerebellar ataxia 14 (2); autosomal recessive spinocerebellar ataxia 7 (1); autosomal recessive spinocerebellar ataxia 12 (1); autosomal recessive spinocerebellar ataxia 2 (1); autosomal recessive spinocerebellar ataxia 13 (1); autosomal recessive spinocerebellar ataxia 11 (1); autosomal recessive spinocerebellar ataxia 17 (1); autosomal recessive spinocerebellar ataxia 19 (1); autosomal recessive spinocerebellar ataxia 20 (2); mitochondrial DNA depletion syndrome 7 (1); Marinesco-Sjogren syndrome (2); autosomal recessive spinocerebellar ataxia 25 (1); autosomal recessive spinocerebellar ataxia 26 (1); ataxia-oculomotor apraxia 4 (1); familial isolated deficiency of vitamin E (4); autosomal recessive spinocerebellar ataxia 21 (2); autosomal recessive spinocerebellar ataxia 4 (1); autosomal recessive spinocerebellar ataxia 23 (1); autosomal recessive spinocerebellar ataxia 22 (1); autosomal recessive spinocerebellar ataxia 24 (1); autosomal recessive spinocerebellar ataxia 27 (1); autosomal recessive spinocerebellar ataxia 8 (5); ataxia telangiectasia (16); Friedreich ataxia (3); Autosomal Recessive Spinocerebellar Ataxia with Axonal Neuropathy (4)
Evidence codes: IAGP association of genotype and phenotype

Genes annotated directly (4):
- ERCC4 (ERCC excision repair 4, endonuclease catalytic subunit): IAGP from ClinVar PMID:20221251
- SEPTIN11 (septin 11): IAGP from ClinVar PMID:25741868
- TWNK (twinkle mtDNA helicase): IAGP from ClinVar; IAGP from ClinVar PMID:25741868; IAGP from ClinVar PMID:27551684; 1 more
- VPS13D (vacuolar protein sorting 13 homolog D): IAGP from ClinVar PMID:25741868

Further genes annotated to more specific terms (74):
- ADA2 (adenosine deaminase 2)
- AGTR1 (angiotensin II receptor type 1)
- ANKFY1 (ankyrin repeat and FYVE domain containing 1)
- ANO10 (anoctamin 10)
- APOA1 (apolipoprotein A1)
- APOB (apolipoprotein B)
- APTX (aprataxin)
- ATCAY (ATCAY kinesin light chain interacting caytaxin)
- ATG5 (autophagy related 5)
- ATG7 (autophagy related 7)
- ATM (ATM serine/threonine kinase)
- ATP8A2 (ATPase phospholipid transporting 8A2)
- BAK1 (BCL2 antagonist/killer 1)
- BAX (BCL2 associated X, apoptosis regulator)
- BIK (BCL2 interacting killer)
- BRAF (B-Raf proto-oncogene, serine/threonine kinase)
- C11orf65 (chromosome 11 open reading frame 65)
- CA8 (carbonic anhydrase 8 (inactive))
- COA7 (cytochrome c oxidase assembly factor 7)
- COQ8A (coenzyme Q8A)
- CWF19L1 (CWF19 like cell cycle control factor 1)
- EIF2A (eukaryotic translation initiation factor 2A)
- FXN (frataxin)
- GDAP2 (ganglioside induced differentiation associated protein 2)
- GRID2 (glutamate ionotropic receptor delta type subunit 2)
- GRM1 (glutamate metabotropic receptor 1)
- HDAC4 (histone deacetylase 4)
- HLCS (holocarboxylase synthetase)
- IFNG (interferon gamma)
- IL2 (interleukin 2)
- IL6 (interleukin 6)
- LOC126859837
- LOC126861242
- MRE11 (MRE11 double strand break repair nuclease)
- MSH6 (mutS homolog 6)
- MT-CYB (mitochondrially encoded cytochrome b)
- MT-ND1 (mitochondrially encoded NADH dehydrogenase 1)
- NDUFV1 (NADH:ubiquinone oxidoreductase core subunit V1)
- PALB2 (partner and localizer of BRCA2)
- PCNA (proliferating cell nuclear antigen)
- PIK3R5 (phosphoinositide-3-kinase regulatory subunit 5)
- PITRM1 (pitrilysin metallopeptidase 1)
- PMPCA (peptidase, mitochondrial processing subunit alpha)
- PNKP (polynucleotide kinase 3'-phosphatase)
- PRDX3 (peroxiredoxin 3)
- PRKCG (protein kinase C gamma)
- RNU12 (RNA, U12 small nuclear)
- RUBCN (rubicon autophagy regulator)
- SACS (sacsin molecular chaperone)
- SCYL1 (SCY1 like pseudokinase 1)
- SETX (senataxin)
- SIL1 (SIL1 nucleotide exchange factor)
- SKOR2 (SKI family transcriptional corepressor 2)
- SLC9A1 (solute carrier family 9 member A1)
- SNX14 (sorting nexin 14)
- SPTBN2 (spectrin beta, non-erythrocytic 2)
- STUB1 (STIP1 homology and U-box containing protein 1)
- SYNE1 (spectrin repeat containing nuclear envelope protein 1)
- SYT14 (synaptotagmin 14)
- TDP1 (tyrosyl-DNA phosphodiesterase 1)
- TDP2 (tyrosyl-DNA phosphodiesterase 2)
- TGFBR1 (transforming growth factor beta receptor 1)
- THG1L (tRNA-histidine guanylyltransferase 1 like)
- TMEM240 (transmembrane protein 240)
- TPP1 (tripeptidyl peptidase 1)
- TRPV4 (transient receptor potential cation channel subfamily V member 4)
- TTPA (alpha tocopherol transfer protein)
- UBA5 (ubiquitin like modifier activating enzyme 5)
- VLDLR (very low density lipoprotein receptor)
- VPS41 (VPS41 subunit of HOPS complex)
- VWA3B (von Willebrand factor A domain containing 3B)
- WDR81 (WD repeat domain 81)
- WWOX (WW domain containing oxidoreductase)
- XRCC1 (X-ray repair cross complementing 1)
